Organism: Homo sapiens
Source: miEAA, GO Annotations indirect mature

microRNAs (30):
- hsa-miR-106b-5p
- hsa-miR-1233-5p
- hsa-miR-1245b-3p
- hsa-miR-17-5p
- hsa-miR-192-5p
- hsa-miR-20a-5p
- hsa-miR-20b-5p
- hsa-miR-215-5p
- hsa-miR-26b-5p
- hsa-miR-299-3p
- hsa-miR-3153
- hsa-miR-3942-3p
- hsa-miR-432-3p
- hsa-miR-4524b-3p
- hsa-miR-4648
- hsa-miR-4654
- hsa-miR-4662a-3p
- hsa-miR-4662a-5p
- hsa-miR-4668-5p
- hsa-miR-4769-5p
- hsa-miR-5100
- hsa-miR-519d-3p
- hsa-miR-532-5p
- hsa-miR-561-3p
- hsa-miR-628-5p
- hsa-miR-6733-5p
- hsa-miR-6739-5p
- hsa-miR-6778-5p
- hsa-miR-9-5p
- hsa-miR-93-5p

microRNA set: short-branched-chain-acyl-CoA dehydrogenase activity (GO:0016937)
